microRNA set: GCCGGGG
Species: Gallus gallus
Database: miEAA, miRBase Seed family mature

microRNAs (1):
gga-miR-12282-5p
